Organism: Homo sapiens
Source: DGIdb

Targets (9):
- RECQL (RecQ like helicase): DTC
- ATAD5 (ATPase family AAA domain containing 5): DTC
- SENP8 (SUMO peptidase family member, NEDD8 specific): DTC
- SENP6 (SUMO specific peptidase 6): DTC
- CASP3 (caspase 3): DTC
- THRB (thyroid hormone receptor beta): DTC
- SENP7 (SUMO specific peptidase 7): DTC
- MAPK1 (mitogen-activated protein kinase 1): DTC
- NSD2 (nuclear receptor binding SET domain protein 2): DTC

Compound: GNF-PF-5159
